Organism: Mus musculus
Source: Mouse Genome Informatics, Mammalian Phenotype annotations of single-gene genotypes

Genes whose perturbation gives this phenotype (1):
- Pk27053: Pk27053/Pk27053<+>; Pk27053/Pk27053

Phenotype: increased pyruvate kinase activity
increased ability to transfer of a phosphate group from phosphoenolpyruvate to ADP, yielding one molecule of pyruvate and one molecule of ATP
Identifier: MP:0020244
Synonyms: increased ATP:pyruvate 2-O-phosphotransferase activity; increased phosphoenol transphosphorylase activity; increased phosphoenolpyruvate kinase activity
Parent terms: is a abnormal pyruvate kinase activity
